# HP_INCREASED_GLUTAMINE_FAMILY_AMINO_ACID_LEVEL_IN_URINE

Organism: Homo sapiens
Source: MSigDB 2026.2.Hs, Human Phenotype Ontology

Increased glutamine family amino acid level in urine. An elevated level of an glutamine family amino acid in the urine. []

Members (6):
AASS, LIPT1, SLC1A1, SLC3A1, SLC7A7, SLC7A9

Exact source: HP:0033093
